Organism: Homo sapiens
Source: Enrichr library lncHUB lncRNA Co-Expression
Set type: genes whose expression correlates most with the named gene across public RNA-seq samples
Resource: https://amp.pharm.mssm.edu/lnchub/

Genes (100):
HNF4G FAM151A SMIM32 ACSS2 PGPEP1 SLC22A6 CDHR2 WWC1 ACY3 PBLD BCO1 FUT6 SMIM24 HNF1B GATM ANKS4B SLC17A1 PREPL BKGD ABCB1 ABHD14A-ACY1 SLC23A1 MYOM3 HNF1A SLC39A5
SLC44A3 USH1C ACE2 SLC3A1 GDA LRRC66 CLCN5 AGXT2 SLC34A3 MYO7B CLRN3 CUBN DOK4 BICC1 TINAG GALM TRIM10 TMEM174 ERICH4 KL TTC38 PDZK1IP1 SLC5A12 GIPC2 CLDN2
SLC16A9 CDHR5 NHERF4 SUCLG1 FAHD1 ACOT11 HNF4A TMEM171 SLC16A4 SLCO4C1 ACY1 SGK2 SLC7A9 RAB19 DHDH AMN LRRC19 SLC6A19 MIOX PDZK1 PLS1 CLTRN CHDH CMBL SLC22A8
MYO1A AGMAT RBM47 F2RL1 TTLL6 CRYL1 HOGA1 SLC22A13 GGT1 PIP5K1B GALNT11 IL17RB SLC34A1 SLC44A4 MGAT4B SLC13A3 FMO1 PTH1R NAT8 CALML4 ANKRD40CL BAIAP2L2 GLYAT CYS1 SLC22A2

Set: TRPC7-AS1
